ventral spinal cord interneuron differentiation
Macaca mulatta, Gene Ontology annotations

The process in which neuroepithelial cells in the neural tube acquire specialized structural and/or functional features of ventral spinal cord interneurons. Ventral spinal cord interneurons are cells located in the ventral portion of the spinal cord that transmit signals between sensory and motor neurons and are required for reflexive responses. Differentiation includes the processes involved in commitment of a cell to a specific fate.

Identifier: GO:0021514
Parent terms: is a cell differentiation in spinal cord; is a central nervous system neuron differentiation; part of ventral spinal cord development
Child terms with annotated genes: ventral spinal cord interneuron fate commitment (3)
Aspect: biological process
Evidence codes: IEA electronic annotation

Genes annotated directly (1):
- FOXN4 (forkhead box N4): involved in, IEA

Further genes annotated to more specific terms (2):
DLL4, ASCL1
